# autosomal recessive nonsyndromic deafness 39

Organism: Rattus norvegicus
Source: Alliance of Genome Resources disease annotations
Evidence codes: IEA electronic annotation

An autosomal recessive nonsyndromic deafness that is characterized by prelingual onset with severe to profound, downsloping hearing loss and has material basis in mutation in the HGF gene on chromosome 7q21.

Associated genes (1):
- Hgf (hepatocyte growth factor): implicated via orthology, IEA based on HGF (Hsa), Hgf (Mmu)

Identifier: DOID:0110497
Synonyms: autosomal recessive deafness 39; AUTOSOMAL RECESSIVE NONSYNDROMIC HEARING LOSS 39; DFNB39
Parent terms: is a autosomal recessive nonsyndromic deafness
